PLK1
Homo sapiens, Harmonizome dataset PhosphoSitePlus Substrates of Kinases

polo-like kinase 1.  (NCBI Entrez Gene Database, 5347)

Link: http://www.ncbi.nlm.nih.gov/gene/5347
Set type: kinase
Association: substrate-kinase associations from low-throughput or high-throughput phosphoproteomics data
Measurement: association by data aggregation

Genes (84):
ANAPC1, ANAPC4, ANAPC7, ATXN10, AXIN1, BCL2L1, BIRC5, BORA, BRCA2, BRF1, BUB1B, CCNB1, CCNT1, CDC16, CDC23, CDC25B, CDC25C, CDC27, CDC6, CENPQ, CENPU, CEP55, CHEK2, CLIP1, CLSPN,
CTNNB1, DCTN1, DVL2, ERCC6L, ESPL1, FADD, FBXO5, GORASP1, GTSE1, HSF1, IKBKB, IRS1, IRS2, KAT7, KIF23, KIF2A, KIF2B, KIZ, MAD1L1, MAP9, MDM2, NEDD1, NINL, NPM1, NUDC,
OPTN, ORC2, PCNT, PIN1, PINX1, PKMYT1, PLEKHG6, PRC1, PTEN, PTPN1, RACGAP1, RAD51, RAN, RAP1GAP, RIOK2, SGO1, SNCA, SNCB, SRI, SUGT1, SUZ12, SVIL, TERF1, TEX14, TOP2A,
TOPORS, TP53BP1, TP73, TPT1, TRIOBP, VIM, WEE1, YY1, ZMYM2
